Relations of Homo sapiens HTATSF1 in MSigDB transcription factor motif sets, through Pathway Commons

HTATSF1 has its expression controlled by ESR1; ESRRA; SP1; TCF3; ZBTB14.